SNAPC1 (Homo sapiens): relations recorded in MSigDB transcription factor motif sets

SNAPC1 has its expression controlled by NR3C1; NRF1.